SCAF11 (Homo sapiens): relations recorded in curated interaction databases

SCAF11 interacts with ANAPC15 (BioGRID) [PMID 33961781]; APBA3 (IntAct/BioGRID) [PMID 28514442, 33961781]; APEX1 (BioGRID) [PMID 34079125]; ATXN1L (BioGRID) [PMID 16713569]; BARD1 (BioGRID) [PMID 22990118]; BCOR (BioGRID) [PMID 26687479]; BMI1 (BioGRID) [PMID 24457600]; CALM1 (BioGRID) [PMID 33961781]; CALM2 (BioGRID) [PMID 33961781]; CALM3 (BioGRID) [PMID 33961781]; CALML3 (BioGRID) [PMID 33961781]; CHD3 (BioGRID) [PMID 28977666]; CHD4 (BioGRID) [PMID 28977666]; CHMP4C (BioGRID) [PMID 31586073]; CIT (BioGRID) [PMID 31586073]; CPSF6 (BioGRID) [PMID 35271311]; CUL4A (IntAct/BioGRID) [PMID 21145461]; DDA1 (BioGRID) [PMID 37689310]; DDX23 (BioGRID) [PMID 34079125]; DHX8 (BioGRID) [PMID 34079125]; DOT1L (BioGRID) [PMID 35850772]; DPPA4 (BioGRID) [PMID 26687479]; EFTUD2 (BioGRID) [PMID 28515276]; EID1 (BioGRID) [PMID 26631746]; ESR1 (IntAct/BioGRID) [PMID 31527615].
SCAF11 interacts with ESR2 (BioGRID) [PMID 29509190]; EZH1 (BioGRID) [PMID 33961781]; FBXW7 (BioGRID) [PMID 33658012]; FDCSP (BioGRID) [PMID 33961781]; FOXA1 (IntAct/BioGRID) [PMID 34591612]; GNLY (BioGRID) [PMID 33961781]; H2AC4 (BioGRID) [PMID 27248496]; H2AC8 (BioGRID) [PMID 27248496]; H2BC10 (BioGRID) [PMID 34079125]; H2BC21 (BioGRID) [PMID 35271311]; H2BC4 (BioGRID) [PMID 34079125]; H2BC6 (BioGRID) [PMID 34079125]; H2BC7 (BioGRID) [PMID 34079125]; H2BC8 (BioGRID) [PMID 34079125]; H3-3A (BioGRID) [PMID 36089195]; H3-3B (BioGRID) [PMID 36089195]; H3C1 (BioGRID) [PMID 36089195]; H3C10 (BioGRID) [PMID 36089195]; H3C11 (BioGRID) [PMID 36089195]; H3C12 (BioGRID) [PMID 36089195]; H3C2 (BioGRID) [PMID 36089195]; H3C3 (BioGRID) [PMID 36089195]; H3C4 (BioGRID) [PMID 36089195]; H3C6 (BioGRID) [PMID 36089195]; H3C7 (BioGRID) [PMID 36089195].
SCAF11 interacts with H3C8 (BioGRID) [PMID 36089195]; H4C1 (BioGRID) [PMID 30804502]; H4C11 (BioGRID) [PMID 30804502]; H4C12 (BioGRID) [PMID 30804502]; H4C13 (BioGRID) [PMID 30804502]; H4C14 (BioGRID) [PMID 30804502]; H4C15 (BioGRID) [PMID 30804502]; H4C16 (BioGRID) [PMID 30804502]; H4C2 (BioGRID) [PMID 30804502]; H4C3 (BioGRID) [PMID 30804502]; H4C4 (BioGRID) [PMID 30804502]; H4C5 (BioGRID) [PMID 30804502]; H4C6 (BioGRID) [PMID 30804502]; H4C8 (BioGRID) [PMID 30804502]; H4C9 (BioGRID) [PMID 30804502]; HMGA1 (BioGRID) [PMID 35271311]; HMGN5 (BioGRID) [PMID 35271311]; HNRNPA1 (BioGRID) [PMID 34079125]; HNRNPL (BioGRID) [PMID 28611215]; IFI27L1 (BioGRID) [PMID 33961781]; IFI6 (BioGRID) [PMID 33961781]; JMJD6 (IntAct/BioGRID) [PMID 28514442, 33961781]; KLF16 (IntAct/BioGRID) [PMID 35140242]; LGALS3BP (IntAct/BioGRID) [PMID 26496610]; LGALSL (BioGRID) [PMID 33961781].
SCAF11 interacts with LGR4 (BioGRID) [PMID 24639526]; LIN28A (IntAct) [PMID 34816099]; LINC02910 (BioGRID) [PMID 33961781]; LUC7L2 (IntAct/BioGRID) [PMID 26186194, 28514442, 33961781]; MAPKAPK2 (BioGRID) [PMID 33961781]; MEN1 (BioGRID) [PMID 35850772]; MKI67 (IntAct/BioGRID) [PMID 26949251]; MRPL3 (IntAct/BioGRID) [PMID 26496610]; MYC (BioGRID) [PMID 36424410]; MYCN (BioGRID) [PMID 35013218]; MZT1 (IntAct/BioGRID) [PMID 26496610]; MZT2A (IntAct/BioGRID) [PMID 26496610]; NANOG (BioGRID) [PMID 26687479]; NEDD1 (IntAct/BioGRID) [PMID 26496610]; NME7 (IntAct/BioGRID) [PMID 26496610]; PARP1 (BioGRID) [PMID 34079125]; PLEKHA4 (BioGRID) [PMID 31091453]; POLR2C (BioGRID) [PMID 34079125]; POLR2J (BioGRID) [PMID 33961781]; POU5F1 (BioGRID) [PMID 26687479]; PRMT1 (BioGRID) [PMID 34728620]; PRMT8 (IntAct/BioGRID) [PMID 26186194, 28514442, 33961781]; PSEN1 (HPRD) [PMID 10069390]; PSENEN (BioGRID) [PMID 33961781]; PSIP1 (IntAct/BioGRID) [PMID 30021884].
SCAF11 interacts with PTP4A3 (BioGRID) [PMID 33961781]; RAD18 (BioGRID) [PMID 31076518]; RAF1 (BioGRID) [PMID 36244648]; RNASEH1 (BioGRID) [PMID 33961781]; RPS19 (BioGRID) [PMID 33961781]; S100A9 (IntAct) [PMID 28152021]; SIRT7 (BioGRID) [PMID 22586326]; SLC25A6 (IntAct/BioGRID) [PMID 26496610]; SLITRK2 (BioGRID) [PMID 33961781]; SNRNP40 (BioGRID) [PMID 37689310]; SNRNP70 (IntAct/BioGRID/HPRD) [PMID 9447963, 28514442]; SNRPA (BioGRID) [PMID 35271311]; SNRPB (BioGRID) [PMID 35271311]; SNRPC (BioGRID) [PMID 35271311]; SNRPF (BioGRID) [PMID 35271311]; SRPK1 (HPRD) [PMID 8208298]; SRPK2 (BioGRID) [PMID 33961781]; SRPK3 (BioGRID) [PMID 33961781]; SRSF1 (BioGRID/HPRD) [PMID 9447963, 33961781]; SRSF2 (HPRD) [PMID 9447963]; SRSF3 (BioGRID/HPRD) [PMID 9447963]; SRSF4 (HPRD) [PMID 9447963]; SRSF5 (BioGRID) [PMID 33961781]; SRSF6 (BioGRID) [PMID 33961781]; SSRP1 (BioGRID) [PMID 35271311].
SCAF11 interacts with STAT3 (BioGRID) [PMID 21988832]; SUMO2 (BioGRID) [PMID 32786267]; SUPT5H (BioGRID) [PMID 29395067, 35271311]; SUZ12 (BioGRID) [PMID 27634302]; TAF15 (BioGRID) [PMID 29884807]; TERF2IP (BioGRID) [PMID 34079125]; TIPARP (BioGRID) [PMID 35439318]; TNPO3 (BioGRID) [PMID 35271311]; TOP1 (BioGRID) [PMID 35271311]; TRPC4AP (IntAct/BioGRID) [PMID 28514442, 33961781]; TUBG1 (IntAct/BioGRID) [PMID 26496610]; TUBGCP2 (IntAct/BioGRID) [PMID 26496610]; TUBGCP3 (IntAct/BioGRID) [PMID 26496610]; TUBGCP4 (IntAct/BioGRID) [PMID 26496610]; TUBGCP5 (IntAct/BioGRID) [PMID 26496610]; TUBGCP6 (IntAct/BioGRID) [PMID 26496610]; U2AF1 (IntAct/BioGRID) [PMID 28514442, 33961781]; U2AF2 (IntAct/BioGRID/HPRD) [PMID 9447963, 21988832, 28514442, 33961781, 35271311]; UQCR11 (BioGRID) [PMID 33961781]; VIRMA (BioGRID) [PMID 29507755]; WDCP (IntAct/BioGRID) [PMID 26496610]; XRCC6 (BioGRID) [PMID 30585729]; YWHAE (BioGRID) [PMID 35271311]; YWHAG (BioGRID) [PMID 35271311]; YWHAZ (BioGRID) [PMID 35271311].
SCAF11 interacts with ZNF677 (BioGRID) [PMID 33961781]; ZNFX1 (IntAct/BioGRID) [PMID 26496610]; ZRANB1 (BioGRID) [PMID 35944360].